# itpka

Organism: Homo sapiens
Source: Harmonizome dataset GeneRIF Biological Term Annotations
Set type: biological term
Association: gene-biological term associations from literature-supported statements describing functions of genes
Measurement: association by literature curation

inositol-trisphosphate 3-kinase A. Regulates inositol phosphate metabolism by phosphorylation of second messenger inositol 1,4,5-trisphosphate to Ins(1,3,4,5)P4. The activity of the inositol 1,4,5-trisphosphate 3-kinase is responsible for regulating the levels of a large number of inositol polyphosphates that are important in cellular signaling. Both calcium/calmodulin and protein phosphorylation mechanisms control its activity. It is also a substrate for the cyclic AMP-dependent protein kinase, calcium/calmodulin- dependent protein kinase II, and protein kinase C in vitro.[provided by RefSeq, Apr 2011] (NCBI Entrez Gene Database, 3706)

Genes (2):
ITPKA ITPKB
